Organism: Caenorhabditis elegans
Source: WormBase phenotype annotations

Genes whose perturbation gives this phenotype (5):
- ced-3: (allele) WBPaper00032243; (RNAi) WBPaper00004952
- eif-3.K (Eukaryotic translation initiation factor 3 subunit K): (RNAi) WBPaper00041105
- ifa-1 (Intermediate filament protein A;Intermediate filament protein ifa-1): (RNAi) WBPaper00041105
- lat-1 (Latrophilin-like protein 1): (allele) WBPaper00035406
- mpst-7 (Rhodanese domain-containing protein): (RNAi) WBPaper00041105

Phenotype: somatic cell death variant
Animals exhibit variations in the programmed cell death pathway that is triggered in cells other than germ cells and that is not subject to upstream checkpoint regulation.
Identifier: WBPhenotype:0000965
Parent terms: is a programmed cell death variant
